Organism: Mus musculus
Source: Mouse Genome Informatics, Mammalian Phenotype annotations of single-gene genotypes

Genes whose perturbation gives this phenotype (6):
- Cfh (complement component factor h): Cfh<tm1Mbo>/Cfh<tm1Mbo> PMID:17517971
- C1qtnf6 (C1q and tumor necrosis factor related protein 6): C1qtnf6<tm1Yiw>/C1qtnf6<tm1Yiw> PMID:26404464
- Scgb1a1 (secretoglobin, family 1A, member 1): Scgb1a1<tm1Abm>/Scgb1a1<tm1Abm> PMID:10470078; Scgb1a1<tm1Abm>/Scgb1a1<+> PMID:10470078
- Colec11 (collectin sub-family member 11): Colec11<tm1Lex>/Colec11<tm1Lex> PMID:27088797
- Susd4 (sushi domain containing 4): Susd4<tm1Lex>/Susd4<tm1Lex> PMID:32179479
- Cfi (complement component factor i): Cfi<em1Jiwe>/Cfi<em1Jiwe> PMID:34149444

Further genes annotated to more specific terms (2):
- Bsg (basigin)
- Lyn (Lyn proto-oncogene, Src family tyrosine kinase)

Phenotype: abnormal complement protein level
deviation from the normal levels, or accumulation of the proteins that act sequentially to allow for the direct killing of microbes, the disposal of immune complexes, and the regulation of other immune processes
Identifier: MP:0011566
Parent terms: is a abnormal complement pathway; is a abnormal protein level
Child terms with annotated genes: abnormal circulating complement protein level (5); abnormal complement C5 level (1)
